Organism: Homo sapiens
Source: TISSUES (Jensen lab), knowledge channel; confidence from 1 to 5 (part 2 of 3)
Aspect: BrendaTissueOBO

Genes annotated directly: confidence 4, UniProtKB-RC, continued:
ADH5, CCDC180, SHISA3, PDLIM3, SNRPE, SAP30BP, ARHGAP30, RAB28, RABGEF1, PARM1, BDH1, F8WBD0_HUMAN, CCL22, PPID, OVCA2, PROCR, LMNTD1, CNST, RGPD2, EIF4G1, PSMA3, OGFR, ZNF93, PSMA6, PDIK1L,
IQGAP2, PYROXD2, AZGP1, SDR9C7, CXCL14, ZDHHC16, DENR, RGS19, FRS2, GNPNAT1, CEP57, ARIH2, HAVCR1, ASB2, TINAGL1, SERPINB3, NOP10, ARMC1, SLC25A28, PCK1, ZNHIT2, S100A5, BCCIP, SNRNP48, AIG1,
SMYD2, FXYD5, GLS2, KHNYN, DDX25, PRSS3, ZNF479, IKZF1, NR2F2, MADD, PDZD8, CYP4V2, C9orf72, RAB3GAP1, EMC3, MBIP, MESD, ATP13A3, IGF2, DOLK, SERPINE2, STT3B, KLC4, NADK2, GAPT,
FAHD2B, VARS1, MAP7D2, CYB5R3, PPP2R1A, MMACHC, SASH3, IL1R2, TOPAZ1, SNX20, BAG1, EXOSC10, MICU1, NGFR, FAM187B, ARHGEF5, GBP7, APOC2, SERPINB6, MYORG, PSMD10, CNTN4, MLEC, TRMT2A, SLC51A,
NMU, HCFC1R1, PDE12, SHROOM2, NOTCH2NLA, ARL17B, ZNF875, PRKCB, ROBO2, GPT, ZNF200, SLC26A6, XRCC5, CELSR1, SHBG, LSM4, PACSIN3, FARSA, KCTD19, LETM1, PYCR3, ZNF746, GPC5, TSPAN13, RAVER1,
TAPT1, CPEB1, SCML2, CCNT2, SPACA7, PRDX4, GATM, APC2, SLC34A1, ARL3, SPTBN1, EPS8L2, MT1A, RBM38, NBPF4, SIRT3, MYL12A, RPS2, DR1, GPRC5C, FANCE, CFAP184, SEC24B, KRT13, PDE3B,
DOK5, IDE, DYRK1A, SPAG6, ENPP1, TOMM7, AKAP1, HEATR9, MINK1, ESPN, TRPM8, ARHGAP12, ERF, SENP7, COMMD3, TBXA2R, ACAA1, MRPL51, GMIP, CAT, MORC1, ORM2, TRIM34, PRPS1L1, SEC61B,
ZNF551, AGTPBP1, PPM1B, NOLC1, SAP130, RBM15B, ERMARD, SNX24, COQ7, LBX1, RSRC1, HDAC10, CRY2, ZFR, VIM, HDAC4, CD96, MPPED2, P4HA1, PRDX2, KIF18B, LDHC, PODN, POGLUT3, SLC7A5,
CD276, ZNF843, BRMS1L, TASOR, DPH2, PLXND1, CCS, TRIM47, ARSD, ANKRD28, ARF4, ITK, ANKRD46, KIF24, DNTT, CHURC1-FNTB, TALDO1, TEX264, MFSD12, MRPL57, ANAPC4, DNAH6, TAF1L, HEPN1, TEP1,
NOMO1, SEC11C, RPS5, M6PR, ACAA2, STRBP, PEPD, CTAGE1, PHB1, SLC7A6OS, DNAJC1, MAGOH, ARHGEF40, MAPRE1, IRGQ, RNH1, C4A, MYO6, GHSR, NHS, LZIC, LRRC32, SMPD1, YTHDC1, FNDC3B,
CCND1, CLEC3B, ZNF672, MPP2, WDR33, OR52I2, RABEP2, MYH11, SNTB1, RANGAP1, TRAPPC11, CLPP, CKAP5, NR5A2, EIF2AK1, UGT1A9, PRSS37, SYCE3, PRSS58, SDF2L1, RPL29, ZNF345, FBXO9, PASK, ESCO1,
FUBP3, CAPN1, GGCX, MORF4L1, RNF17, SLC16A11, DNAJB8, FUT4, CIPC, ERN1, REXO1L1P, PSMB7, ZNF701, PLBD2, BAAT, BTBD2, MTBP, TDRD1, SLC29A4, IGSF1, SYNE1, CHMP2A, WWTR1, MPZL2, TPPP,
TUBA3D, FTH1, FAM171B, ATP5F1A, ADCY9, MTOR, BTG3, RGS9, DCAF4, EXOSC2, SNRK, ZNF502, TM2D2, SPATA32, SNRPF, GBP3, MST1L, CLUH, PLEKHA4, FBLN5, DHRS3, CEP70, SHPK, SMG1, TULP2,
MATK, RPS25, BEX3, STK25, ZNF25, SDHA, ADAM28, TEX19, HMGB2, RSL1D1, ODF2, ARHGAP35, RIPK1, MITD1, EZH1, VAPA, KRTAP5-9, TIMMDC1, C1orf159, IFT57, DIS3, DHRSX, E2F4, PTPRJ, THUMPD1,
CRIPT, CA11, DEFB118, ZNF326, ABL1, TAF11, NAGPA, IL20, PRKAG1, SPAM1, CASP4, KCNQ1, CTNNA2, EIF2B3, TXNDC12, DDX3Y, LIMD1, KHDC3L, ABCG5, DDC, MLC1, HMGB4, FAS, NUSAP1, IL1RAPL2,
GPR55, WNK4, PPP3CB, PMM2, ELL2, ATP1B2, VAMP7, TMEM234, AAAS, CRYZ, PARN, HELZ, CTDSPL, GZMH, SUCNR1, ZNHIT3, TOMM20, MON1A, ANG, PACS1, IWS1, APOBR, CCDC181, NAA16, OLA1,
FERMT2, TTC28, SCGN, TUBGCP5, KRT10-AS1, FAM131A, FXR2, NAIP, STAU1, MT1H, ANO6, PTTG1, FMO1, MYO18B, DCAKD, KAT2A, C5orf46, PHYHD1, ARMC10, SLC41A3, BCAP29, AHI1, GJA4, SEC61A2, WDR41,
PPA1, CIRBP, YIPF1, ABCC12, DRC8, ADGRL2, THUMPD2, SDC2, THNSL1, DHODH, SLC9A1, CAPZA1, CLCF1, UTP6, CASP8, CLEC10A, GRB14, BOLL, HUWE1, BUB1, ERBIN, CD70, FAIM, GPLD1, GPSM3,
RCC1, TRAPPC10, BAZ1A, USP2, SHTN1, LCA5, GAREM1, PRR5, PSMD13, YY1AP1, CCDC91, MTA2, GOLGA8G, CXorf66, LDLRAD3, HENMT1, ACRV1, ZNF14, PTRHD1, TRPT1, NAA20, RAB14, ABHD15, FANCB, HNF4G,
TSC22D2, DENND2B, PPP1R42, ZFHX3, TMEM105, PSME2, UBR5, MAN2B2, ADAM33, VSIR, OR1K1, DUSP21, METTL23, PRKCA, EBF1, TUFM, ACSL6, APOH, STRN4, CCDC93, C4BPB, TRAPPC3, LUM, SPTAN1, ZMYND10,
TCF21, IFT54, IFT70A, KMT2A, PLCE1, PLA2G4C, VPS26C, PSMD7, NAV2, MAD2L1, ALG5, FHL1, EPM2A, PFDN4, PNMA2, RPS6KC1, CXCL5, KCNJ5, ABI1, TSPAN6, SUB1, C9orf57, RPS3A, SELENON, NRBP2,
AKR1D1, ADPRH, CLRN3, SLC35F6, KDM4C, TIGIT, SNAI1, ANP32A, ARHGAP29, EPHA10, ELAPOR2, ZNF610, ADORA3, TMX3, ACO1, PRICKLE3, SULT4A1, STPG1, RAP1B, PTGER1, DAZAP2, RPLP2, EIF3F, RMI2, PYURF,
INTS6, NOS3, EDEM3, TCF7L2, RRN3, BTN1A1, MTMR8, UGT8, HERC6, LRRC17, DHX36, TSPAN9, POC1B, FRYL, RPL32, MYB, ARL15, SH3BP1, LCN2, SRSF10, PICALM, FOXA1, CES1, GMPR2, DCAF13,
DHX9, MNDA, PTP4A1, TRIM38, SIRT6, SLC38A5, NEU3, RALGPS2, ZNF571, ZNF487, MSL2, EWSR1, SLC46A3, CYP11B2, ADAMTS7, PSMC1, IPPK, L2HGDH, ERC1, SLC39A11, PTTG1IP, YTHDF1, LEFTY1, ADO, FBXL20,
RPL41, TMSB4Y, C3orf38, NSDHL, EMC4, LRAT, TSPYL4, CBY2, CHMP4A, RANBP3, ZFAND6, NOTUM, MGAT1, COXFA4L3, TSFM, ZNF347, TRIB1, COPS7A, ING5, FAM81B, TBC1D4, ADPGK, PRNP, TSSK1B, FGF1,
PLXNA4, DUSP6, STK4, ASB4, TNKS2, PCTP, DAAM2, FN3K, RCAN1, RPS27, ITGAX, CHPT1, AGAP1, TLR8, TFE3, EHD1, DGCR8, RAPGEF1, PNPLA2, ZNF841, MOB1A, NUP107, PTMS, ERBB3, MRPS12,
UGDH, RAD50, LAT, DNAH17, TLCD3B, MRTO4, RILPL2, GRSF1, RUFY1, CDY1B, SH3GL1, TREX1, FKBP7, CHMP4B, TMEM230, XPO6, C8B, ZNF346, ARHGEF17, XYLT2, ASXL2, NOS1, CTNS, SPA17, KNSTRN,
FAM107B, SUSD4, KIF18A, SLC2A8, TNFRSF18, PCMT1, PSMD4, PILRB, LYPLA1, UBE2M, KYNU, ZNF264, ICE2, LILRB4, POLR1A, CLTA, CBLB, CAD, EMILIN1, ADRM1, CLASP1, PRSS16, NOXA1, NOL9, SLC15A2,
COA3, RANBP3L, ZFHX4, TPRX1, TDO2, DES, TMEM168, THEM6, ATP2B2, EDNRA, PDILT, EIF4G3, TLK2, DYNLL2, UBAP1, GSDME, DDX41, NDUFA8, PLCB3, DHDDS, CYP11A1, RNF24, ITPKB, BAZ2B, MARCO,
NOG, IL17RE, ETFA, PPT2, PPP1R3E, MRPL33, DDX42, GTF2H2C, PLS3, ATP6V0D2, B3GAT3, SH2D4A, INCA1, NUCB1, TMEM131, CPSF7, SLF1, PIP4K2C, ERG28, ERO1A, RPS10, CYP1A1, RPL35, TRIM61, MRPS15,
LSR, KCNK17, FAM9C, TMEM106B, CTRC, RNF19A, ARHGEF11, UIMC1, JAK1, CCDC92, EDC3, CACHD1, TRAPPC6B, SIGLEC10, LIG3, KCNMB1, PLAAT4, PSMB3, ENPP2, HNF1A, EPC1, RBM5, A8MZD0_HUMAN, SLC39A2, ADSS1,
H3C3, YTHDF2, FBXW9, FN1, NID1, PLS1, RASAL2, SLC29A3, MAP2, UMOD, STEAP3, ATP1A1, NARS1, TM4SF19, PPP1R1A, MMS22L, MGAT4A, FRMD3, LRRC19, ADAM21, GNB1, ZFY, CNIH1, GYS2, FAM9B,
WIPF1, PCDHB14, CD4, TOP2B, ZCCHC7, DDX18, HOXD4, LMF2, TMEM256, TAB1, DDX24, TFG, ABLIM2, CYP2C9, SH3YL1, ECH1, CAPS, LIPA, SLC22A7, HTR7, GNS, ACSF2, KLHL15, NKX6-1, S100A2,
MTRFR, CACUL1, SLC3A2, CYC1, INO80, ARHGAP22, IZUMO4, PRKD3, KIAA1217, FAT1, ANPEP, ENPP6, SLC31A1, RNF168, ETAA1, IKBKG, PALB2, POLR1G, ROPN1L, PRELP, ARHGEF6, VARS2, RALB, ZBTB7A, EHBP1L1,
SPIN1, CLASP2, VPS52, NR1H3, SLA, GGCT, WNK3, TRIQK, SSH1, HEPACAM, AKR1B10, TJP2, NHERF1, TXNL1, ATP6V1B1, VPS8, ANXA9, KLHL27, PPP1R2, POLR3E, LSM11, HSD17B4, CCR2, ZNF467, MBOAT1,
CRYBG3, S100A6, UGT2B15, ELOVL7, CPNE4, SCFD2, RBM46, SUMF2, ZNF669, DNAJC8, YQ013_HUMAN, PFAS, CDC25C, H2BC6, MASP1, CAMKK2, TMEM52B, TNP1, RBPJ, LYPD1, ZNF541, FBXO27, NAA38, AMOTL1, CLEC4G,
TMEM62, TXNRD1, PCID2, RABAC1, ERH, PACS2, MIMS2, NR3C2, APRG1, SLC30A3, RILPL1, VRK3, LRWD1, ALS2, ZNF420, ST3GAL1, PIGT, IL22RA2, MUCL1, MAP2K4, ACVR2A, GGA1, HMGB1, LATS2, UBP1,
ELOC, DDIT4, DEFB124, SCEL, IMP4, OPRPN, NR1H2, GALNT4, PARP9, SYCE2, RBM48, ZKSCAN3, PTPRC, LMNB2, KLHL22, IDUA, MBD1, AP3S1, ANAPC11, ZC3HAV1, PRSS22, CCM2, PGA4, ZFAND2B, NRAS,
AMPD3, SEC13, ACSM6, ELOVL1, USH1C, CRHBP, AASDH, STK11, GFRA1, GIT2, UBE2I, ECI2, FDPS, CD248, STKLD1, OPN3, BANK1, CLPX, DUSP4, ROPN1, RPP14, DUOXA1, PLAT, PHACTR4, NEFH,
ATP6V1D, ZNF225, TRMT112, PNISR, DYRK1B, DYNC2H1, HLA-B, ATP11C, KREMEN2, LPA, SYDE2, QRICH1, PLGRKT, RPL4, SLC25A1, MAP7D3, AAMP, HHIP, YWHAG, CANX, IL22RA1, GPR137B, POLB, EIF1AX, ITPKC,
ADCY10, ZNF692, AKAP3, BRD7, TEKTL1, SLC29A1, H3C10, ATP5MGL, GADL1, UBQLN4, RGS10, CEACAM6, ATP6V0A4, IKBIP, ANKRD20A1, TNNI1, NAT9, GPKOW, SARNP, RAPGEF2, RRBP1, ZMAT4, CST5, VPS13C, EED,
GAB1, A1CF, COL6A5, SLC39A1, AP1B1, ZNG1A, DOCK6, ROCK1, TGM2, TTF1, ELAVL4, FCRL1, ZNF395, ABCA1, UQCRB, TEKT3, AKAP7, ATG12, ZGLP1, FBXO4, METRNL, RTTN, VPS29, KLHDC2, OR4F6,
POLR2B, UBE2L3, RPL10A, SNX29, CXCR6, STAG2, DPT, EFCAB13, NPEPPS, SLC6A18, VPS35L, SERPINA1, OR4D5, ZSCAN2, CYP7A1, HYCC1, ZMAT5, CKAP2, AZIN2, EPC2, TEX15, PLAA, CSTF1, ATP1A3, USP26,
GDPGP1, MRPL14, OR56B1, KLHL13, FLG2, ANKRD12, SPATA4, IGFBP7, DHX15, AQP1, RSL24D1, NDUFB1, GPR176, PSMC6, COCH, DPY19L1, FSCN1, TMEM127, OXA1L, ATP2C2, CXCL10, GTF2F1, MTREX, MIOX, SLK,
FMR1NB, SIGLEC1, TSPAN5, CBFA2T2, PEBP1, CC2D2A, CD1D, FGGY, FGD2, PTPRCAP, PRDM4, FXYD1, ALPL, GHDC, COMMD5, RTKN, GAPDH, ZNF507, METTL1, IDS, FCRL5, LRPAP1, FAM222B, MMAA, SNX6,
IL4I1, SCAPER, MACROH2A1, PRKCZ, TRIM16, FAR2, ICOS, FGD5, VAMP4, ZBTB7B, PPP4R3A, LSG1, BRD8, NIT1, CORO1B, CBS, PBX4, L3MBTL4, RMDN2, COL13A1, B2RA73_HUMAN, HNMT, SEL1L2, PRKCSH, NUP54,
CSTF3, GRHPR, QKI, DPEP3, SPANXB1, SNAP47, STRIP1, NKTR, FCSK, GNPDA2, MOV10, RPS29, AP2S1, HRC, C16orf46, TMEM237, TDRD10, GINM1, MAMLD1, NAA40, TMPPE, CALU, MT-CO2, DNAJB9, EML4,
ORMDL2, SFRP5, TGIF1, BCL2, ZNF510, RAD1, ARL4C, VEGFA, FAM171A1, CT83, TKTL2, VPS13D, DNASE1, SPG21, SLC13A1, TIMM10, SRP68, TOR1A, OOSP2, TBC1D10A, RFC4, RABL6, MICU2, SAP30L, MUC19,
APEX1, CCBE1, ARMC9, TPK1, TOP1, ZCCHC8, WDR47, CCNK, TCP10L3, NVL, SUPT20H, HK2, TTPAL, PRELID1, PGLYRP2, SPAG1, DRC7, AK4, CD38, SARAF, FAM20A, IRF2BP1, OR6V1, ZBTB14, DNTTIP2,
MKNK2, YAP1, HSPB9, DTX3L, ZNF766, RASL12, AURKAIP1, HSD17B7, CLPB, PSMB5, KRTAP6-2, H4C8, PROZ, AKR7A2, CYB5A, ASIC3, TK2, DEFB127, ISL1, PLCB1, AFAP1L2, ENTPD1, SHISAL2A, EXT2, ATP2B1,
ANO4, DEUP1, MAPK14, SMARCA1, DDX51, PTPRO, HBA2, ZKSCAN8, RNF113A, RPL27, MCRS1, RPS11, TMEM9, ADNP, KIRREL1, AURKA, EPB41L3, PCDHA8, PCYOX1, KIF2B, ZNRF4, EEF1A1, TECPR1, ACSM5, STAG3,
GPRC6A, NTF4, HINT2, CREM, LRRC8B, ATRN, PLAGL2, ADCY5, TMT1A, RUNX1T1, ASPDH, SGCD, GIGYF2, AMY1C, KLHL2, PIP4P1, FAM161A, MAP2K1, RAB8B, ACADVL, PARG, BACE2, BPGM, SCYL1, CCDC8,
TYW1, TNS3, UVRAG, PYCARD, NUP88, REG1B, CERT1, SNX30, MAP4K5, GCNA, ZKSCAN2, AAK1, ESRP2, EMP1, HNRNPH1, RAD21, NSUN7, SERPINI2, SNX21, LPO, RFX2, CYSRT1, CDC42EP2, AKAP5, TMEM254,
NPTN, BTF3, DHTKD1, MYOT, FBXO6, ADM, MYO1C, PLA2G7, H2BW1, PDXK, DTD1, CEP290, NCOR2, MGST1, SQOR, TM7SF2, MAGEE1, CCAR1, HLA-C, NBPF15, ACE2, EVA1B, PRKCD, ATP6V1B2, IARS2,
ERI1, ARHGAP23, IRX4, DNAJB6, ZNF595, CTHRC1, TRAK1, GREM1, PML, APOL3, TNFRSF11B, ZNF511, HSD17B2, ECSIT, ZRANB2, OSBPL2, GPR183, ZNF711, SLC25A33, AMPH, NAA10, EFEMP1, TFRC, COL6A3, CXADR,
MVB12A, PSG4, SPTSSA, USP38, FLG, TBPL1, CYSLTR1, KRT222, BTC, USP51, ELOA2, GP1BB, B4GALNT3, PROX1, PARP11, SLF2, PROC, ZRANB1, PDCD5, ECT2, GTPBP2, LSM14A, RND2, STIP1, ASAP3,
TMEM184B, PPP1R13B, DIS3L2, TARDBP, THRAP3, NFXL1, NADSYN1, KDM3A, PCSK6, OMA1, CDIP1, NEK9, SLC46A1, NUDT10, PLPP5, ZYX, DIAPH1, PIGR, MMRN1, ATAD3B, SOD1, TP53INP1, OR13A1, SLC25A10, FDFT1,
RPL18, CASC3, RLIG1, BRINP1, ZNF726, DAZ4, SLC16A10, PRKRA, SOHLH2, WDR93, TRRAP, CXCR4, ZNF732, OR52N5, PCP4, UFL1, XRN2, TMEM63A, AQP12A, SGMS2, SPATA20, PRUNE1, H2BC8, PGM1, ELP1,
EXO1, SLC27A6, PUM2, TCP10L2, GDAP2, CCDC107, ARMCX4, SUN5, VASH2, SKIC8, SGF29, DNAJA2, KNTC1, HBA1, METTL22, SERPIND1, ARL1, GBP4, TGFBR2, STRIP2, SCARB2, DAZ2, CWC22, TM9SF1, NCOA1,
DLG4, RBBP8, H3C11, ITLN1, FKBP4, ETNK2, ORC6, KDM4D, FGF22, AFAP1, CTSH, CD302, CHGB, SH3RF1, LASP1, C20orf141, DISP1, SLC25A26, SLC27A2, ATP5F1D, LRCH4, ZNF696, CNTROB, ARHGAP31, LRIT1,
TP53BP2, DENND5B, STOM, RNLS, TECR, TRMT44, CD27, ZNF565, AKAP13, ADM2, CEP85L, CDC42BPB, PRDX5, CHEK1, MEAK7, PDK2, CLDND2, RHOXF2, RARB, SCN9A, KCTD3, GCNT2, PLXNB1, SLC25A30, GSTA1,
TRIP12, PRRC1, BTBD9, SERGEF, YIF1B, GTF2H3, HYLS1, KPNB1, ZFAND3, RAB27A, RASSF6, RHEB, DGKG, UPB1, RPE, LOXHD1, ARID3B, MUC5AC, NAPA, DNAJB1, CYTH2, TOLLIP, TLR7, DUT, DAOA,
GTF3C1, BLTP3A, IRAK2, SYNPO2, RFX3, ING1, IZUMO1, ACP2, KIF12, NUP210L, MRPS31, FAM194C, LARP1, MRE11, GSTM1, STARD9, DIP2C, ST13, TMCO6, PSMD14, QTGAL, PCP2, FOXA3, SPAG9, TTC7A,
TAMALIN, ABAT, SEPTIN11, PROM2, PAAF1, SLC22A11, BECN1, DMAP1, ERAL1, SOX5, MTFR2, MANSC1, APOA4, NQO1, CD300LG, ATP1B1, MYL7, ATRIP, RAP1GAP2, EPCAM, AMBRA1, NFE2L3, AQP6, DDRGK1, PDP1,
YOD1, ATF6, MT1X, NANOGP1, HIBADH, PPP1R12A, RALGAPB, FRMD4A, FAM156A, MCM8, PHIP, AGFG1, ZC3H15, XPC, DCAF15, ARK2C, H4C16, KIF22, F13A1, DHRS12, USP42, PIK3C2G, TOP1MT, CCDC59, TNK1,
LAMTOR5, PRKD2, STX7, SAV1, PTGR3, SRSF7, OPALIN, UBR2, CHAF1A, TC2N, ALMS1, GAD2, TICAM1, ATP5MK, TAGLN, CAST, LHX8, GH1, MIB1, DNAH3, S100A13, DENND2D, PRR7, FAM20C, TP53TG3B,
KDM2B, ACTRT1, ATP8B3, STMN1, BMPR2, SCARF2, F12, LNPK, MUC1, MPHOSPH8, RFC5, IGF2BP3, FATE1, IRF2, SLTM, CLCN7, UBE2D2, TMEM200B, RSPH6A, RBPMS2, REEP4, C8A, NOP16, ZBTB47, FNDC7,
EXOC3, NEDD4L, IRX2-DT, HNRNPLL, SIRT7, ARHGAP9, PDHA2, NDUFS2, RBM3, RACK1, PLTP, ZPLD1, PDPK1, HLTF, MAN1A1, CIAPIN1, ATF7IP2, IL7R, ISOC1, PLD3, ZNF446, SSX3, TYRP1, TTR, DSN1,
PDLIM5, TSHZ3, PDE8B, CTXN3, C8orf44, GLYR1, RPL36A, STK31, RRAGC, TMEM39A, DRG2, ZNF473, TMEM259, EHD4, SLC9C2, ERLEC1, FNBP4, MTARC2, MLST8, FOXJ2, NLRP4, PDGFB, SLC35C1, SAMHD1, SBSN,
SPDEF, PDCD4, ACP6, EPB41L2, HOMER1, RBM34, DECR2, ARHGAP11B, NAP1L4, CLTC, CIAO1, GFI1, POGZ, PI4K2A, RBM6, ZBTB8A, PRH2, R3HDM2, DAGLB, LAS1L, ZNF251, WDR83, TASP1, UNC5B, EGFL7,
TP53INP2, AQP9, NCAM2, PDHX, ZNF280C, MFSD2A, SACK1H, PDS5B, HACL2, F2RL2, ZNF736, CEP135, ANKLE2, IDH2, ABCA2, AKAP11, OR52H1, RIN2, ANK2, MTX1, PFKFB4, HAT1, C16orf78, RTCB, H2AC4,
RIC8A, DENND2C, TEKT4, MARK3, A1BG, CSTF2T, STXBP2, ADAMTSL1, NKX3-1, HP1BP3, MRPL30, ZNF596, CCDC38, STK11IP, C10orf90, SLC9B1, COX17, STAB2, PPP2R1B, PDCD6IP, SDSL, HCK, SIK3, PP2D1, BST2,
MIA2, LHCGR, SKP2, PSMD9, INTS7, SLC20A2, TRIM11, CFHR3, TSSK3, SDHAF3, PRKCG, ZCWPW1, HPRT1, HS3ST1, SCD, TFCP2, DAO, FBXL15, RAB29, NPDC1, RANBP9, SLC10A7, AREL1, ADD3, ERP44,
CDS2, SLC35E2B, KLF11, IFT38, OR6Q1, LYZL6, PPIH, APOBEC4, COPS5, ZRANB3, ITIH2, FAHD1, LRRC52, CAPZB, MAN1B1, PIAS1, TRHR, GPCPD1, SLC14A2, EOGT, TMEM87B, ADGB, ADGRE1, CCNY, MFAP3L,
SPATA31A7, ZCCHC4, TXNRD2, CYP4X1, GSTA2, COX6A1, OTULIN, GCM1, MRPS30, F8WCA3_HUMAN, EIF3L, KIFC2, NOTO, ZNF774, TGS1, TRIM24, FPR1, TAF6, LAMA2, CYP27A1, NAA60, ZBTB32, CAND1, OR52K1, RXFP4,
LEPR, HSD17B3, HKDC1, LOXL4, CPSF6, ZFC3H1, ARHGAP18, TDRD12, MYL6, DGKD, PKMYT1, TMED1, TRIM49C, PRDM9, MAIP1, SPPL3, H1-5, OCLN, KLHL4, ANAPC1, L1CAM, TNFRSF10D, ACAD10, SUCLG2, ISY1,
IFNW1, HBZ, USP32, EEPD1, MYO7A, PBX2, PRAP1, POMT1, EIF3H, CEP350, ITGB3BP, USP46, TKFC, AR, SNAP23, SLC41A2, TARS1, AMZ2, BCL2L2, REG3G, CMPK1, RABGGTA, PSPH, SLC4A9, ARHGAP32,
UBE4B, SREBF1, CBX1, PCBD1, TKTL1, CNKSR2, RPL7, HTATIP2, ALG13, STX16, NAT14, TNFRSF11A, HADH, RBBP9, GJB1, SCAMP3, CARD19, RFX6, TMEM106A, ASPSCR1, ST3GAL6, SNX16, NMNAT3, CYTH4, PODNL1,
SGMS1, H3C6, MAP4K4, PITPNA, DYM, ADA, PRKAA1, IQSEC2, P2RY12, RNF144A, PLEKHM3, NSD2, OSBPL3, ACYP2, CFAP20, GALK1, RREB1, CPB2, CES3, LTBP3, DHX30, ERMAP, COG4, CRYZL1, TJAP1,
SPTBN2, UBE2E1, SLC50A1, GAA, CATSPERZ, FAAH, SUSD2, USP20, RNASE11, RPL39, SS18L1, CCDC47, HARBI1, SENP8, GTF3C4, EIF4E, ASXL3, GRINA, ARHGEF39, GSG1, S100A11, PRORP, APEH, CD48, AK8,
PDLIM7, SNX14, XXYLT1, GOLGB1, SDF4, STAB1, SEC24C, TRIOBP, MTRR, REG3A, DPP4, EXOC4, SDCBP, CUX1, SPCS3, GPR17, OXSR1, INSL6, WSCD2, ABCA12, PSG11, FLOT2, SIRT4, SPATA13, DHRS9,
PCIF1, GABARAPL2, PSPC1, BTBD1, CRYGB, HEG1, PSIP1, IBA57, RIF1, TAB2, SYNPO, SLC19A1, HSPE1, RXRA, CCDC88A, HSPA8, EIF4ENIF1, COQ9, RAB18, PEX2, EARS2, ELANE, ADK, KMT2E, ZSWIM3,
MEF2D, RAB25, MSLN, PPP3CC, RGL4, BCOR, LSMEM1, LRRC8E, TPRA1, LAMC1, H3BQ75_HUMAN, CSF1, JPH2, RALGAPA1, DEFB107A, CDC37L1, TRAP1, CBR1, PIK3C2B, NT5E, DHRS1, GFM2, ARL8B, ANKRD36C, CGNL1,
PNPO, SETD9, PSG6, LAMTOR2, CTSL, UGT3A1, HDAC11, B7Z8C9_HUMAN, LPGAT1, TMEM231, ARL13A, FAM209B, GPC1, SGO2, USP8, RBM4, ELP4, ITIH1, RAB11FIP5, SF3A1, CAMKK1, B4DMQ9_HUMAN, ERAP1, ZNF19, SIPA1L2,
TMEM14B, RAB3GAP2, H4C11, TTC23L, CATSPERD, VCL, LDHAL6B, C1orf56, GNL2, TM4SF4, EVL, BACC1, ERCC6L, MEF2A, MARCHF10, WARS2, FNDC3A, CCN2, CPT2, CTSC, SVOPL, STAT2, LOXL2, SCNN1G, SLC40A1,
TSEN34, RABGAP1, ALAS2, APOL4, STT3A, ARMCX3, ZNF724, LILRB2, SERPINA5, CDH2, DENND4A, AFG2A, CLCNKB, ATP8B1, SNX17, RBM27, CENPB, CTTN, ARL4A, MORC2, MYO15B, TFDP2, SLCO1C1, SP3, TAF8,
DYNC1I2, SMG7, ZNF431, GPR82, REEP6, RNF38, UBXN7, APOBEC3G, TNRC18, DNPEP, POLE4, BRSK1, GPI, KCTD7, CLTRN, PIN4, ZNF658, ARF1, LAMTOR3, NDUFA2, CRCP, TMEM63B, AKT1, FBN1, ATP5MG,
ST7, MAK16, AP3M2, RRP1, MAMDC4, FGF13, SPHK2, OR5A2, APLF, BTD, ELP2, ANHX, RAE1, P2RY4, PKN2, GINS4, MAPT, TMEM182, MRTFB, MTIF2, TTLL1, REXO2, HOXA11, PDIA6, HPSE,
MTMR9, LCP1, PLEKHG4, LETM2, UBE2O, SULT1C2, ACSBG2, KHSRP, NPR1, TAB3, XBP1, ESRRB, CEP104, PIGO, GPBP1L1, CHAC1, SNAP29, KCMF1, TRAM1, EZR, MSRB3, MCCC2, HRH2, RHBG, CERKL,
IST1, PABPC5, S100A10, THOP1, TMEM100, ELF1, SLC2A1, TUBB6, ELOB, ABCA7, ANKMY1, KISS1R, MAP2K7, CD9, PHF2, CZIB, SLC37A2, RNASEH1, RAB39B, FBL, PAX1, TMEM38B, NUTM1, ENSA, PAX2,
RNPEPL1, GMPS, WNT2, KIAA0586, SOX13, CNBP, MCM10, PTH1R, SYMPK, LYST, TCP10L, PDHA1, MITF, PWP1, TOX4, SIL1, TLN2, MYL2, UQCRC2, GK5, ZNF580, DENND1B, AMBP, LACTB, RIC8B,
AMPD2, DBNDD1, STIM1, FEZ2, ZNF501, ZNF583, TOMM40, CPD, VPS35, Q02387_HUMAN, TFPI, NDUFB7, AHDC1, ARPC4, KDM5A, RPS4X, MARVELD1, SRP14, ZNF655, ZC3H4, FMO5, MPP1, RASAL3, CAMSAP3, CLNS1A,
CNEP1R1, ZNF585B, ZDHHC12, SYCP3, OR1J2, ADAMTSL4, SPACA1, ZFP69, RPA2, NR4A2, RAB8A, PHKA2, MVD, ZNF652, ERCC2, GK, ANP32B, NSD3, NR3C1, GLYATL1, HNRNPA3, ZDHHC21, ATP9B, SPAST, VNN1,
CNOT6L, TRIP10, DRAM1, ZNF607, WDR46, VPS50, RNF10, NLRP5, I3L1I5_HUMAN, TMEM266, ANGPT1, MMP15, CERCAM, P2RX2, KRCC1, TRIAP1, ADAM15, DEFB126, RPL22, PTPN13, RNF8, IQCN, KATNBL1, TNFSF4, NIN,
BCHE, CDK19, HGS, ZNF396, PRLR, ZBTB6, ZHX2, S100A8, POLR2F, ZNF627, RINT1, AHNAK, COX7B, LIMCH1, TCAF1, SKAP1, SERTAD4, FNDC1, GNG12, TXNDC16, OSTC, PNPLA7, TRPC4, FUT6, FBXO31,
CMTM6, TBC1D22B, NMUR1, CLEC3A, SPRED3, CLDN5, ENO3, APOL6, NEXN, LAGE3, RBBP4, DZIP1, MYL4, DNAL4, SPACA4, DBI, ZBTB3, TACC2, SRSF12, DCXR, VBP1, ADGRA3, SACK1D, LMNA, RBL2,
SUV39H2, DYNLRB2, KIF13A, DGAT2, POM121, ENOPH1, NUP155, OLFML2B, KRT76, NPHP3, SLC24A4, GNG3, H4C6, DCUN1D3, CDK10, ULBP3, HSFY2, ASRGL1, SPATA7, MYO7B, AGMAT, RGS9BP, CAPN2, ANTXR1, BCL7C,
TRAIP, SMOX, N4BP2L2, ISCA2, SSUH2, TRMT61A, RPL24, UTP18, RNF122, ARSF, MCM4, RPL23, RAB11FIP1, HIF3A, SNCAIP, PSME3, SH3PXD2A, NT5C1B, ITPRIPL2, POLR1B, ERMP1, SPANXA2, TSPYL1, NOD2, CTNNBL1,
HAUS6, PLGLB2, TMEM31, GALNT3, CCRL2, IFI16, ARRDC1, LRRC8A, ADA2, DIPK1C, MTMR14, GNPDA1, MRPL36, NUDT16, PTPN6, RRP8, CSDE1, NKD1, GDF3, NECAB3, LEFTY2, COL17A1, EEF1G, AKNAD1, TERB1,
MS4A14, RGPD6, NDN, SLC25A15, AKT3, FDCSP, HYAL2, PDAP1, IVNS1ABP, MLLT10, LRRN1, TNIP2, TSPAN2, REG1A, C11orf68, TNFAIP3, LTAP1, CFHR4, NUP93, ZNF362, LDHA, SRSF11, BMPR1B, GJC3, AGXT2,
PTPRK, GDNF, NAGK, PCF11, SLC46A2, MMP28, PTS, SLC25A6, DMAC2, KRT5, FBXO17, CTIF, RNF11, CAPG, ZMAT2, ZGPAT, PPP1R35, HSP90B1, FAM186B, NETO2, KRI1, MLH1, PPFIA2, AFM, TATDN3,
NAGA, USP39, GFRA3, DNAJC25, PDPR, PPP1R14C, CLEC4E, ZNF704, OLFML3, TTC3, SF1, HNF4A, DDI1, THY1, ABT1, ANKEF1, VEPH1, RAB7A, PTPRU, UEVLD, AKAP8, HBP1, TRPM7, KPNA1, GC,
OTUD6A, TNFRSF10B, PRXL2A, NRIP1, STAR, PTGER3, FYRD1, ASXL1, MRGBP, PPIL2, MTX2, MTMR12, VTI1A, F5H8K0_HUMAN, H4C15, ECD, ADGRE5, RILP, AKAP4, AP1AR, SEC23A, MS4A6A, SLC35A5, CFAP45, SPO11,
CA5A, GPBAR1, APCDD1L, PCDHB13, NEK1, REV3L, GNMT, OAS2, HGD, TM4SF5, AGXT, FMNL3, PLOD1, NOXO1, NMD3, RNF4, MYL6B, SLC12A3, TUFT1, NSRP1, TPRN, RORA, PSMD6, TMC2, NOS2,
CD151, ZNF768, PEG3, CFLAR, C1R, MYEF2, HAS1, PARP6, ASMTL, GCN1, FOSB, ADAMTS17, MAK, RXRB, FBXL7, GPR50, SNX15, EIF5A, SPATA33, MANEAL, RERE, DLEC1, OR5H1, MTUS1, GRID1,
SCAF11, CNOT11, GIN1, DPYS, MUC7, CIDEB, ALKBH3, TEX28P1, EML6, MYH14, DDX20, PIDD1, IQCB1, RPL22L1, TAF7, XRCC6, STATH, ITFG2, RHBDF2, APMAP, ADNP2, KIF21A, HS3ST3A1, EIF2S2, ZBTB21,
MCF2L2, CLC, ANKRD23, ELAC2, DAPP1, MRGPRD, WDR44, GOT1, PSMA1, SARS1, MMAB, SLC4A3, ECI1, RPN1, GCNT7, KNG1, SLC25A24, ARIH2OS, WEE1, ZNF599, UXT, KIDINS220, LYG1, B4GALNT2, CSGALNACT2,
TCTN3, MLPH, LYSMD4, GALNT14, JMJD1C, ADAMTSL5, RAB9A, GSC, PLPP3, GIMAP4, ANXA5, RAB3IP, ZNF470, GLRX, IRF2BP2, STRN, ADAM2, SAA1, OR51E1, NMRK2, ABCC11, MANF, RPS8, PRRT2, MFSD6L,
NOS1AP, C1QTNF6, PHYH, RAB10, SLC8A2, THYN1, CEP152, TNIK, TIMP1, ACOT9, VAPB, DOCK11, MT1G, EXO5, EXOC3L4, GOLGA4, DARS2, AQP2, COMMD4, VIPR1, PFKP, SIK2, TMEM239, ETV2, DENND2A,
SCAP, CCL3L3, NFIC, LAMP2, DICER1, SRSF2, CAMK1, CDY2A, SEPSECS, PIK3AP1, FOXM1, TDRD5, MCPH1, GOT1L1, MKS1, SPECC1L, MRPS9, SUGP2, PCDHGC3, EGR2, HGF, TMEM179B, MFAP5, SMURF1, PTMA,
TMEM135, DCBLD2, RUFY4, DEFB128, CHPF, CDYL, CCDC62, MTFR1, TOPORS, SLC25A31, OSBP2, CYP20A1, CYP39A1, ECE2, ZC3H11A, CCT8, TTC17, F8A3, PNP, ZMYND19, LHPP, RNF150, TEF, MDN1, YIPF5,
NSUN2, ACTR8, GALC, CD99, SLC4A4, OSER1, STAT4, XRRA1, ADSS2, AKTIP, PPP6R3, ZPBP2, HCST, FLT3, NDUFA7, TLE5, SNN, SERINC1, LIMS4, ATG2A, KRT14, TNFSF11, FTCD, GRTP1, GHITM,
KRT15, EBP, DRC11, MBD4, C8G, PBX3, PRKAB1, LIN9, CD68, CPB1, ZNF22, CCDC40, SEC23IP, OPCML, RFC1, PNMA3, TAF3, FAM53A, DUSP5, PITPNM2, DKC1, C9orf78, CHFR, SERPING1, CKAP2L,
KHDRBS3, OTUD7B, CDAN1, TAFA1, ATP5PF, BIRC5, HNRNPR, KDM1B, ZFP62, CDHR2, ALDH9A1, CALCOCO2, CDK8, PAQR5, OR2M4, J3KTN4_HUMAN, RCOR3, TMEM68, THAP7, MAPKAPK5, PSMC5, DNAAF5, RETSAT, CYS1, SYNCRIP,
TRPV4, KRT10, CYP3A4, HCFC1, NPR3, ANGPTL6, WDR6, SLC35G3, CPN1, RNASEL, CNOT2, AMT, MED31, CHD9, DNAJC21, PCDHGA11, OR8D2, CDC7, CRELD1, REM2, GSN, CCDC51, ZBED8L, HMCES, SPIRE1,
ZNF623, RPS6KA3, ATPSCKMT, IGFBP6, CELF1, PATL1, TMBIM4, FECH, CC2D1A, HSD3B2, DTYMK, ERGIC3, SLU7, RNF133, ACVR1B, UGT1A8, RRAS, CALB1, MLF2, BCL2A1, NMRAL1, BUD31, DGCR6, SMIM1, RPS6KL1,
ICE1, SPINK8, EIF3J, NUDCD2, CYCS, RAB2B, AKT1S1, CHEK2, SRPK2, NFKB2, POU3F2, PEMT, KCNAB1, FAM234B, REEP1, ATP6V0A1, GABRB3, SCLY, ZNF385D, RCBTB2, ITPRID2, BHMT, NFATC2IP, IRS1, NPFF,
COL4A1, ATG9A, MED17, B2M, CDH12, ABCA6, TMEM167B, SAMD9, CLDN19, MTG2, MS4A4A, C1orf115, FABP4, NCBP1, ELF5, MOB2, FLI1, PELP1, SULT1B1, BAG2, NPY, TUBA1C, VDAC2, LUC7L3, ZHX1,
RFXAP, MYOM3, COMTD1, OSBPL9, WWC3, FXYD6, LLPH, IHH, SCRN2, TTI2, ITCH, SURF4, SLC25A3, CPEB3, OPA1, CSNK2A2, OAZ3, PRDM15, FUS, ACSL5, NIBAN1, EBAG9, RRP36, PLN, MYT1L,
HSPA9, VPS72, OR2Z1, SLC30A2, CD55, ESYT2, G6PC2, OSGIN1, RNFT2, PPIE, SPATA19, KAT2B, PITPNM1, CLK2, EIF3M, HID1, VSIG10, PFDN1, EEF1D, SMAD3, TLR5, CERS1, MMADHC, FITM1, MROH7,
GAB3, OR2T2, PRRC2C, ING3, HEXIM2, ZNF687, PEX19, CAMK2B, IPO8, GPAT2, POLK, SULT1A1, RNF40, NEDD4, LRP1, MYRIP, MAGEH1, TMEM42, MAP1LC3B, FASTKD1, KAT14, PSMA7, IRS2, ATG4C, GABARAP,
DSG4, INSC, ASB3, CCDC126, KIF4A, FASN, ODC1, VEZT, AZIN1, GABARAPL1, FAAP20, CRISP2, ZGRF1, MBNL1, ZNF592, ZNF577, ITGB3, ZNF589, FHOD1, CFH, ZNF215, NRN1, STARD4, CAMSAP1, FER,
FABP1, DOCK4, MDH1B, GCG, ARHGEF7, FGD4, FOXK1, UBL3, ADRB2, WASF2, DALRD3, C1GALT1, MET, POU2F3, ASPA, QTMAN, WBP4, BAIAP2, TIPE2, SPZ1, DTX2, PMP22, TRIP6, FOXD4L1, CAVIN2,
TSHR, LIAT1, INHBE, FRAT1, CST6, SP110, ANKH, CLDN10, FSHR, GOSR1, PNCK, PIM1, AMFR, NUP43, TRUB2, TMEM209, GLG1, SIPA1L3, CFAP58, CILP, CTDSPL2, PAQR3, PAMR1, NUB1, RIMKLB,
RAB5B, TYK2, RABEP1, NECAP1, HNRNPH3, GPD1, BCAS3, GRHL3, SC5D, TMEM119, ZNF608, RTN1, GSTM2, CMPK2, GOLGA2, PEX14, IYD, PMPCA, GPRC5B, PFKM, INPP5D, GCFC2, PPP1R15B, TCP1, HNRNPA1,
ACSM1, MYSM1, AMOTL2, TPO, GPER1, LRRC25, MED22, LGALS9C, NMT1, ST8SIA6, DYNC2I1, ARPC5L, SNRPA1, RBM11, MARCHF6, ZMYND8, XAF1, XPO7, CASR, TMEM220, UBE2T, CREB1, EML5, SYNE2, CITED2,
MLLT3, CALCR, RIMS2, SUPT4H1, ARF6, TRPM6, AATF, ACLY, PRSS54, IFRD2, PHF20L1, PEX13, FAM3A, ZNF133, HMGN1, DDB1, BACE1, C1QTNF3, PLVAP, OPTN, SLAMF1, PTPN21, NPIPB3, CYTIP, ZER1,
EIF5B, MYO9A, KMT5B, DHCR7, SGPL1, MMP26, TGIF2LY, ARMC6, GOLM2, PHF23, IGSF10, MOCS1, SAXO1, DEFB106A, CD36, DENND1A, YEATS2, NQO2, MPV17, NAPB, KCNS3, CCL19, ITPR2, RCN2, GGA2,
SPMIP8, KRR1, SEC11A, ACMSD, CETP, ADAM10, NAB1, ATG16L2, H3-3A, SRRM1, PTPRZ1, ARHGEF3, PXDNL, MAMDC2, PON1, RTN3, TAOK3, C2CD5, ACADM, RHAG, OR51E2, RTRAF, LIME1, RPL8, TTBK1,
POSTN, MIGA1, ACIN1, GNAS, CCDC90B, CDCA5, SON, MTHFS, MMP21, RHEBL1, DCTD, PRPF8, DENND4B, DPP8, POU5F1B, ADRA1D, TXNDC5, SPATA6, CFL2, PRKD1, FUT5, ASB11, SMIM12, SYDE1, MAEL,
CYREN, SCG2, ACOX2, GOLGA5, PRKACB, DEFB106B, UBASH3B, GRPEL1, BRMS1, PDE11A, ST6GALNAC2, FSTL1, OXR1, P2RX4, GLE1, CLEC1B, TMPRSS4, KLK2, ZNF547, MTCH1, PLPP1, SBF1, PLCB2, SMAP1, LIPT1,
SCP2, SUCLA2, GBE1, APOA2, PRPS2, PHF19, ARL6, OR10A3, ARFIP1, NCOA5, ZC3H7A, APIP, BDP1, SLC11A2, MED8, TMEM71, HMGCR, CDC20, GLIS2, ZNF415, NRP1, NXPH3, PLEKHF2, KL, MOK,
N4BP3, CAPNS1, RPS27A, RGS11, UGT1A4, C1QB, MPZL1, NAGLU, KPNA6, ZNF282, C5orf15, APLN, SGTA, SLC13A3, DARS1, SNAPC1, SDCCAG8, FIGN, SFSWAP, COG7, UMODL1, TOMM22, DBNL, CRK, CLPTM1L

Term: gland
A cell, group of cells, or organ of endothelial origin that selectively removes materials from the blood, concentrates or alters them, and secretes them for further use in the body or for elimination from the body.
Identifier: BTO:0000522
Parent terms: part of whole body
Child terms with annotated genes: excretory gland (1728); exocrine gland (88); endocrine gland (9326)
